# endoderm development

Organism: Homo sapiens
Source: Harmonizome dataset GO Biological Process Annotations 2025
Set type: biological process
Association: gene-biological process associations from curated gene annotations
Measurement: association by literature curation

The process whose specific outcome is the progression of the endoderm over time, from its formation to the mature structure. The endoderm is the innermost germ layer that develops into the gastrointestinal tract, the lungs and associated tissues. (Gene Ontology, GO_0007492)

Genes (15):
- GATA4 (GATA binding protein 4)
- DUSP12 (dual specificity phosphatase 12)
- DUSP2 (dual specificity phosphatase 2)
- LHX1 (LIM homeobox 1)
- SOX7 (SRY-box transcription factor 7)
- SOX17 (SRY-box transcription factor 17)
- KIF16B (kinesin family member 16B)
- APELA (apelin receptor early endogenous ligand)
- LAMC1 (laminin subunit gamma 1)
- TBX20 (T-box transcription factor 20)
- HOXC11 (homeobox C11)
- EOMES (eomesodermin)
- DUSP5 (dual specificity phosphatase 5)
- MIXL1 (Mix paired-like homeobox)
- DUSP4 (dual specificity phosphatase 4)

Link: http://amigo.geneontology.org/amigo/term/GO:0007492
